# neuronal ceroid lipofuscinosis 6A

Organism: Mus musculus
Source: Rat Genome Database disease ontology annotations
Evidence codes: IAGP association of genotype and phenotype; ISO sequence orthology

A neuronal ceroid lipofuscinosis that is characterized by progressive decline of neurologic function, including visual deterioration in most, cognitive impairment, loss of motor function, and seizures and has material basis in homozygous mutation in the CLN6 gene on chromosome 15q21-q23.

Genes annotated directly (8):
- Stx6 (syntaxin 6): ISO from CTD PMID:23516525
- Gsk3b (glycogen synthase kinase 3 beta): ISO from CTD PMID:23516525
- Cln6 (ceroid-lipofuscinosis, neuronal 6): IAGP from MouseDO; ISO from OMIM; ISO from ClinVar PMID:11727201; 1 more
- Mapk3 (mitogen-activated protein kinase 3): ISO from CTD PMID:23516525
- Syp (synaptophysin): ISO from CTD PMID:23516525
- Glb1 (galactosidase, beta 1): ISO from ClinVar PMID:10338095
- Mapk1 (mitogen-activated protein kinase 1): ISO from CTD PMID:23516525
- Smpd1 (sphingomyelin phosphodiesterase 1, acid lysosomal): ISO from ClinVar PMID:12369017

Identifier: DOID:0110729
Synonyms: CLN6; CLN6A; neuronal ceroid lipofuscinosis 6; neuronal ceroid lipofuscinosis 6 variable age of onset
Parent terms: is a autosomal recessive disease; is a neuronal ceroid lipofuscinosis
